PMC3248879__F1
Homo sapiens, Harmonizome dataset PFOCR Pathway Figure Associations 2023

Network images of FTO and candidates genes (Pathway Figure Optical Character Recognition, )

Study: PMC3248879
Link: https://pfocr.wikipathways.org/figures/PMC3248879__F1.html
Set type: pathway

Genes (20):
- CAMK2G (calcium/calmodulin dependent protein kinase II gamma)
- CBX6 (chromobox 6)
- CDK13 (cyclin dependent kinase 13)
- CDR2 (cerebellar degeneration related protein 2)
- FTO (FTO alpha-ketoglutarate dependent dioxygenase)
- GLRB (glycine receptor beta)
- KIF3C (kinesin family member 3C)
- MAPT (microtubule associated protein tau)
- NICN1 (nicolin 1, tubulin polyglutamylase complex subunit)
- NLN (neurolysin)
- NTRK2 (neurotrophic receptor tyrosine kinase 2)
- PFN2 (profilin 2)
- PPP2R1A (protein phosphatase 2 scaffold subunit Aalpha)
- PREPL (prolyl endopeptidase like)
- PTEN (phosphatase and tensin homolog)
- SSBP2 (single stranded DNA binding protein 2)
- STX12 (syntaxin 12)
- USP2 (ubiquitin specific peptidase 2)
- USP34 (ubiquitin specific peptidase 34)
- VAMP2 (vesicle associated membrane protein 2)
